# negative regulation of translational elongation

Organism: Gallus gallus
Source: Gene Ontology annotations
Aspect: biological process
Evidence codes: IEA electronic annotation

Any process that stops, prevents, or reduces the frequency, rate or extent of translational elongation.

Genes annotated directly (1):
- SRP9 (signal recognition particle 9): involved in, IEA

Further genes annotated to more specific terms (1):
RACK1

Identifier: GO:0045900
Synonyms: down regulation of translational elongation; down-regulation of translational elongation; downregulation of translational elongation
Parent terms: is a regulation of translational elongation; is a negative regulation of translation
Regulates: negatively regulates translational elongation
Child terms with annotated genes: negative regulation of translational frameshifting (1)
